Organism: Xenopus tropicalis
Source: Alliance of Genome Resources disease annotations
Evidence codes: IEA electronic annotation

Associated genes (1):
- rgs2 (regulator of G-protein signaling 2): marker via orthology, IEA based on Rgs2 (Rno)

Disease: female stress incontinence
Identifier: DOID:724
Synonyms: female urinary stress incontinence
Parent terms: is a bladder disease; is a Urinary Incontinence, Stress
